# oligosaccharide metabolic process

Organism: Dictyostelium discoideum
Source: Gene Ontology annotations
Aspect: biological process
Evidence codes: IBA biological aspect of ancestor; IEA electronic annotation

The chemical reactions and pathways involving oligosaccharides, molecules with between two and (about) 20 monosaccharide residues connected by glycosidic linkages.

Genes annotated directly (3):
- DDB_G0279941 (hypothetical protein): involved in, IEA
- DDB_G0280145 (glycoside hydrolase family 63 protein): involved in, IEA
- DDB_G0291524 (glycoside hydrolase family 27 protein): involved in, IBA

Further genes annotated to more specific terms (10):
- ctbsA (glycoside hydrolase family 18 protein)
- ctbsB (glycoside hydrolase family 18 protein)
- DDB_G0276365 (glycoside hydrolase family 18 protein)
- DDB_G0283473 (hypothetical protein)
- DDB_G0287463 (hypothetical protein)
- DDB_G0287465 (hypothetical protein)
- manG (hypothetical protein)
- tpsA (alpha,alpha-trehalose-phosphate synthase)
- tpsB (alpha,alpha-trehalose-phosphate synthase)
- tpsC (alpha,alpha-trehalose-phosphate synthase)

Identifier: GO:0009311
Synonyms: oligosaccharide metabolism
Parent terms: is a carbohydrate metabolic process
Child terms with annotated genes: disaccharide metabolic process (4); oligosaccharide biosynthetic process (3); oligosaccharide catabolic process (7)
